PMC9528698-NIHMS1835045-supplement-Supp Table 11 8.xlsx-TTN control-Gene TTN
Homo sapiens, Enrichr library Rummagene kinases

Study: PMC9528698
Set type: gene sets mined from supplementary tables of open-access papers
Resource: https://rummagene.com/

Genes (496):
RIOK2 HERC3 ANTXR2 MSH4 TRPC1 FARP1 NUAK1 RERGL USP38 ZBTB16 CCSER1 UNC80 TNS1 ZNF532 SLAIN2 CARS2 EDA2R ARHGEF9 ZMAT1 PHKA2 SGCE UPRT BACH2 NIPBL DHRSX
SENP6 USO1 WASL POLB SETD3 SNX13 CREB5 CYP2U1 DSC1 IPO5 VSTM4 UST IL7 TMTC1 WASHC2A PPM1L BLTP1 HEG1 OGFRL1 YWHAG MAP3K7CL DPP4 HBA1 ZNF277 PCDH9
GREB1L STAG2 FOCAD PPWD1 DHFR FAM241A UGGT1 TRAK2 FOXO1 TEP1 RTTN JAK2 NDFIP2 NFATC2 MTFR1 ZNF622 MTMR14 RUNDC3B FGD4 TEC PLEKHA2 GRK4 IL31RA ZCCHC18 NAAA
NNT OXCT1 NPPA TXLNB PRICKLE2 TXK HBP1 SCLT1 SHROOM3 CHKA RAB20 BICD1 TSHZ1 ZNF423 PROS1 ROCK2 STAT4 PTPRM POLA1 PCSK5 SLC66A2 LIFR LMOD1 GNL3L SH3RF3
GABRB1 TBC1D8 SOBP BCL2 RNGTT COPS7B PALLD TET2 ARRDC3 KLHL3 XPC RPS6KA2 CPED1 CCNB1IP1 IL6ST SRGAP3 SNCA ARMC8 TENM3 PEBP4 ACVR1 MBNL1 INTU DDX60 SETBP1
GPR137C SNAPC3 OSBPL1A FNDC3B FMR1 PKD2 NPPB PARD3B ADGRL3 LTN1 SRCIN1 THNSL2 MT-CO3 RBP2 LTBP1 SLC1A3 DROSHA SLC17A5 NFE2L1 KATNIP AIMP1 MBNL3 HUWE1 KRABD3 SMOC2
FAM47E-STBD1 ILDR2 INTS13 ARHGEF6 FAM13A ATXN7L1 CHST3 XRN1 ZNF407 TPM3 SCGB3A2 ZNF189 DBT FLACC1 MTUS1 SLC6A6 EXT1 IQSEC2 HLTF PDZD2 FRRS1 KCTD1 UGGT2 ORC3 RIDA
ATP10D PAXIP1 KLF9 LMO7 CA8 PCCA ANKRA2 CASD1 FNIP2 EFR3A EPB41L4B MAP1B DCUN1D2 ATOH8 DHFR2 PSMA1 ANKRD17 REEP1 DPYSL2 SHC4 GDPD4 AZIN1 IGSF9B NCOA2 CBFB
TBCK NPAS3 RASSF9 BMP2K MYLK MAP2 CDKL5 TSC22D3 CC2D2A SPINK1 IPO11 SORT1 PTPN14 MTM1 RAPGEF2 ZDHHC21 YTHDF3 SPIN1 XPR1 GDAP1L1 PCCB VSNL1 RAD21 ZNF106 DLGAP4
SEL1L FAM135A NCKAP5 CRIM1 CFAP61 PTPN4 PIP4P2 ACSL4 LIN7A FAM47E ITPR2 MAGI2 TMEM164 NMNAT3 NEB TSC22D2 FASTKD1 SAMHD1 PRKAR2B SLC16A9 RBPMS HSD17B12 LPCAT2 SERINC1 PDE3B
TMEM185A BACH1 SLX4IP CHD7 MAOA USP53 RAI2 RND3 SLC38A6 ATAD2 IFT74 LYAR GRIA3 HMGCS1 RARS2 HEPH HYAL4 SLC15A4 MT-ND5 CDC16 POU6F2 KLHL36 BCL2L2 TINAG CLEC16A
ERAP1 ACADL HDAC7 CERS6 EPHA7 MCM6 MED12 SOS2 OSBPL6 CCNJL PLCE1 ARHGAP42 ABCC8 PAQR3 MID1 PWWP3B IKZF2 PTPN11 PIK3CB ARHGEF7 PPM1B RELCH YBX3 ABCG2 GABPB2
KCNJ3 DOP1A MFAP3 DYNC1I1 MSMO1 ANKRD33B ATPSCKMT NCBP3 PRKDC SLC25A29 TFDP2 UPK1B RARB EPC2 KHDC1 GEN1 PRIMPOL NEURL1B FMO4 PIK3IP1 DOCK5 RPGR SYNE3 SH3BGRL2 VSTM2L
HNRNPCL1 SMIM8 RELL1 MYOZ2 WDPCP IFTAP MAP9 MBOAT2 HTR2B RRAS2 ATP8A1 TBC1D1 YTHDC1 ARHGAP26 DHX15 TMEM71 CLASP1 ZBTB1 ACE2 KLHL13 URB1 PRDM5 LRP1B GPCPD1 SSPN
PARP8 DGKG VPS41 TTLL7 ARHGAP24 HBA2 EDNRA COLQ GJA5 ALG13 PREP PCMTD1 ABTB2 RIMOC1 SAMD12 UBAC2 KCNMB2 KCNAB2 RBM26 PGAP2 CEP44 PIK3R1 WDR44 GIGYF1 ATG13
UBR5 DHRS3 TPP2 APTX MT-ATP6 CHIC2 CRACR2A MLF1 AK3 MATN2 KDM3A PPP2CB NEK1 NXPE3 CDC14A TRAPPC8 WASHC2C LDLRAD4 C5AR1 NSDHL ALDH1L1 CDC37L1 XPO1 SLC7A8 DCBLD2
APPL2 TBC1D4 TRAPPC11 PHF21B PHYHD1 EPG5 NEDD4L FAM219A RMND5A CASP8 ST8SIA5 RIN2 CCDC82 PIK3C3 FOXO3 CCDC93 EGFR TRUB1 EXOC5 FAT4 CIP2A NPR3 GSTCD ZNF827 MED14
MTMR1 KHDC1L SMARCA2 PRKD1 HNRNPD CAT HNRNPCL4 MON2 KIAA1217 AKTIP STK24 C6 USP25 DZIP3 PDE7A SPRED2 LRRCC1 OCIAD1 BBX ACSS3 CENPC SLC48A1 OSGIN2 GPR173 TUBE1
RNF146 MAP3K7 ZNF516 EPB41L5 MED12L PRICKLE1 STRADB PTPN3 ELP4 WDR12 RHOBTB1 SMC6 SLAIN1 NSUN2 RAB11FIP1 HNRNPC NCKIPSD ZNF518A SCARB2 CAST ELOVL6 APC OPN4 SPOCK1 KIFAP3
ZCCHC12 MTURN GLRB ANO5 FKBP5 MDN1 ATP2C1 ZDHHC14 MACROH2A1 ASCC3 SHOC1 YAF2 CCDC6 HIBCH FGFR1OP2 KPNA4 C1QTNF7 ABAT FBXL3 MADD HNRNPCL2
